Gene set: PMC4172779-13048 2014 87 MOESM1 ESM.pdf-42-HNF1B HNF1B
Species: Homo sapiens
Database: Enrichr library Rummagene transcription factors
Study: PMC4172779
Set type: gene sets mined from supplementary tables of open-access papers
Resource: https://rummagene.com/

Genes (44):
TMBIM6 TFAP4 TEK TCP1 TCF12 MLX PRDX2 THBS3 TCF3 TECTB TFDP3 THRSP TERF1 TERT DYNLT1 TLL1 TFE3 TH TCF7 TGM4 TFCP2 TCF19 TGIF1 TEAD3 TFDP2
TLE1 TCOF1 TFDP1 TCF7L2 THPO VPS72 TDO2 TLL2 PPP1R11 TIMP1 TLE3 TIMP4 TCN2 TGM3 TGFB3 SEC62 TEAD1 TKT GCFC2
